Set: Geleophysic Dysplasia
Species: Homo sapiens
Database: Harmonizome dataset DisGeNET Gene-Disease Associations
Description: Geleophysic dysplasia is a rare skeletal dysplasia characterized by short stature, prominent abnormalities in hands and feet, and a characteristic facial appearance (described as happy''). (Orphanet Rare Disease Ontology, Orphanet_2623)
Link: https://www.disgenet.org/browser/0/1/0/C3278147
Set type: disease
Association: gene-disease associations curated from genetic association studies
Measurement: genetic association by data aggregation from genome-wide association and other genetic association studies

Genes (10):
- LTBP3 (latent transforming growth factor beta binding protein 3)
- SMAD2 (SMAD family member 2)
- ADAMTS17 (ADAM metallopeptidase with thrombospondin type 1 motif 17)
- FBN1 (fibrillin 1)
- PRDX1 (peroxiredoxin 1)
- EGF (epidermal growth factor)
- ADAMTSL2 (ADAMTS like 2)
- ADAMTSL4 (ADAMTS like 4)
- TGFB1 (transforming growth factor beta 1)
- PRRX1 (paired related homeobox 1)
